Jund (jun D proto-oncogene, AP-1 transcription factor subunit) (part 5 of 6)
Mus musculus, UniBind robust binding sites

Method: ChIP-seq peaks with a well-placed motif match, within 1000 bases of a transcription start site; from most of the collection's experiments

Genes with a site, most supported first, continued:
Gm44069, Pyroxd1, Sult6b2, Rassf8, Bhlhe41, ENSMUSG00000085355, Etfbkmt, Mir295, Mir294, Mir291b, Mir293, Prkcg, Nat14, Zfp583, Zfp773, Vmn1r-ps61, ENSMUSG00000092350, Vmn1r-ps63, Vmn1r78, ENSMUSG00000109724, Kptn, Meis3, C5ar1, Inafm1, Sae1,
ENSMUSG00000108807, Mypop, Irf2bp1, Sympk, Gemin7, Lncob1, Cblc, Bcl3, Ceacam19, Zfp94, Phldb3, Hnrnpul1, Shkbp1, Zfp59, Gm44710, Nccrp1, Ccer2, Dpf1, Gm17199, Zfp74, ENSMUSG00000063623, Gm44872, Hamp, Pdcd2l, Rhpn2,
Ankrd27, Rgs9bp, Dpy19l3, Plekhf1, Zfp819, Gm18905, Vrk3, Zfp473, ENSMUSG00000109111, Rpl13a, Grin2d, Nav2, Tubgcp5, Pgpep1l, B130024G19Rik, Mctp2, Gm5335, Chd2, Chaserr, Gm44835, Gm26729, Anpep, Cib1, Gdpgp1, Ngrn,
Wdr73, Gm45845, Tm6sf1, Gm45014, Mesd, Gm49493, Gm6230, Wnt11, Dgat2, Gm18943, Map6, Rnf169, ENSMUSG00000099137, ENSMUSG00000110239, ENSMUSG00000093388, Art5, ENSMUSG00000096906, Or51a10, Dnhd1, Nlrp10, Ipo7, Swap70, ENSMUSG00000085049, Nucb2, Gde1,
Ubfd1, Ears2, Mir7058, Gm39090, Orai3, Zfp668, Gm44672, Wdr11, Gm15582, ENSMUSG00000109635, Nps, Bnip3, Mir202, ENSMUSG00000085354, Mir7686, Or12j3, Urah, Pkp3, Ptdss2, Gatd1, Chid1, Ap2a2, H19, ENSMUSG00000098816, Tspan32os,
Phlda2, Smim38, Retn, Lrrc8e, Gm32540, Ankrd10, Mir7238, Gm45592, Tubgcp3, ENSMUSG00000091443, Cln8, ENSMUSG00000098322, Thsd1, Plekha2, 5430421F17Rik, Kcnu1, Gm31898, 2310008N11Rik, Unc5d, Rnf122, Nrg1, Slc7a2, ENSMUSG00000084954, Helt, Galnt7,
Gm39185, Lpl, Gmip, Mpv17l2, Kcnn1, ENSMUSG00000020887, Mrpl34, Mir6769b, Slc10a7, Mmaa, ENSMUSG00000097174, Gm45538, Rnf150, Mir8111, Orc6, 1700051O22Rik, Lonp2, Rpgrip1l, Fto, Sntb2, Terf2, Mir7075, Wwp2, Dhodh, Pkd1l3,
Tmem170, Nudt7, ENSMUSG00000088428, Cyba, Tubb3, Pgbd5, Fam89a, Mir21c, Zfp1006, Gm11168, Gm10715, Fut4, Panx1, Icam1, Slc44a2, Gm39302, AB124611, Yipf2, Timm29, Angptl8, Rab3d, Zfp810, Gm38346, Dcps, Rpusd4,
Sir2l1, Gm25630, Hyls1, Pate2, Robo3, Crtam, Gm48611, C1qtnf5, ENSMUSG00000097617, Ddx6, Kmt2a, Cd3g, Scn2b, Fxyd2, A830035O19Rik, Bud13, Gm47197, Sik2, Hoatz, Gm47828, Npat, Atm, Acat1, Etfa, Scaper,
Gm7435, Scamp5, Fam219b, ENSMUSG00000097445, Rps11-ps1, I730028E13Rik, Map2k5, Gm47350, ENSMUSG00000089450, Mir3109, Myo5a, ENSMUSG00000111348, Gsta13, ENSMUSG00000111423, ENSMUSG00000091147, Cdc50a, 4930429F24Rik, Bckdhb, Gm36278, Ube3d, ENSMUSG00000094179, Gm23707, Ctsh, Trpc1, Gm47416,
Hyal3, 4921523L03Rik, Ccdc71, Pfkfb4, Gm38004, Cdc25a, Gm42432, Dhx30, Fam240a, 4930520O04Rik, Gm47043, Xirp1, D830035M03Rik, Trak1, Sec22c, Gm47117, Gm47128, Gm47136, Zkscan7, Clec3b, Flicr, Gpkow, Gm6787, Zfp300, Klhl13,
Il13ra1, Akap17b, Ndufa1, Rnf113a1, Rap2c, Htatsf1, Arhgef6, ENSMUSG00000077309, Bcap31, Abcd1, Arhgap4, Hcfc1, G6pdx, Gab3, Mtcp1, Brcc3, Dxz4, Pcyt1b, Ophn1, Foxo4, Uprt, Gpr174, Zmat1, BC065397, Slc25a53,
Rbm41, Gm8202, Alg13, Ribc1, Smc1a, Iqsec2, Pdha1, Syap1, ENSMUSG00000084689, Tceanc, Gm15246, Tcf24, ENSMUSG00000104025, Sulf1, Gm7568, Stau2, Smap1, Fam135a, Gm37580, Spata31e2, Imp4, Vma22, Gm28415, 1110002O04Rik, Cnnm4,
Unc50, Coa5, ENSMUSG00000102650, Cracdl, Aff3, Rpl31, ENSMUSG00000097083, Gm23126, ENSMUSG00000041878, Fhl2, Gm26352, Poglut2, Bivm, Gm31812, Gm28178, Asnsd1, Gm28551, Asdurf, Gm36955, Sf3b1, Kctd18, Gm37760, Tmem237, ENSMUSG00000097573, Gm973,
Bmpr2, Gm37977, Gm37531, Abi2, Rpl18-ps1, Icos, ENSMUSG00000085842, ENSMUSG00000100811, Eef1b2, Ndufs1, Fzd5, Kansl1l, Gm37930, Cryba2, Gmppa, ENSMUSG00000099364, ENSMUSG00000102721, Gm37738, ENSMUSG00000094834, Gm37914, Gm37152, Gm19582, Cops9, Gm18666, Serpinb10,
Clasp1, Ralb, Gm37745, Dbi, Insig2, Gm37174, Nckap5, Cxcr4, Slc41a1, Nuak2, Rbbp5, 6030442K20Rik, Gm19461, Lax1, Mybph, Syt2, Ipo9, ENSMUSG00000104509, Gm5833, Cfh, Ska2l-ps, ENSMUSG00000096851, ENSMUSG00000103238, Edem3, 2810414N06Rik,
Lamc2, Lamc1, 4930452N14Rik, 4930532M18Rik, BC034090, Ralgps2, ENSMUSG00000101905, ENSMUSG00000049881, Rasal2, 4930523C07Rik, ENSMUSG00000104111, Tnn, Snord78, Gm23212, Gm37634, ENSMUSG00000094394, ENSMUSG00000088246, Aldh9a1, ENSMUSG00000095752, Gm6345, Ndufs2, Arhgap30, Gm9765, Cd84, Igsf8,
ENSMUSG00000104351, Ifi208, ENSMUSG00000102187, Spta1, Exo1, Gm15423, Cdc42bpa, Stum, Gm37267, Gm37431, ENSMUSG00000054135, Cnih3, Srp9, Aida, Brox, Iars2, Gm37785, Lyplal1, Rrp15, ENSMUSG00000097784, Spata45, 1700034H15Rik, Rcor3, Hhat, Gm38036,
Gm16897, Cr1l, Ust, Gm47710, Abracl, Reps1, Hebp2, Gm48483, Gm33056, Map3k5, Gm26577, ENSMUSG00000110967, 4930455C13Rik, Aldh8a1, ENSMUSG00000037535, Raet1d, Taar4, Taar8b, Gm9767, Tmem200a, Gm48045, Col10a1, Marcks, Fyn, Gm47867,
Cdk19, ENSMUSG00000111108, Wasf1, Cdc40, Fig4, Ak9, ENSMUSG00000085666, Afg1l, ENSMUSG00000111368, Gm48061, Gm5950, Hace1, Gm26257, Gm20597, Asf1a, ENSMUSG00000112058, Rufy2, Ctnna3, Gm32515, Gm7594, Bcr, Snrpd3, Gucd1, Ggt1, Aire,
ENSMUSG00000112662, Mier2, Tpgs1, Fstl3, Mex3d, Uqcr11, Mknk2, Mob3a, Izumo4, Jsrp1, Nmrk2, Cactin, S1pr4, BC024063, Aldh1l2, Rtcb, Gm15990, Nup37, Parpbp, Plxnc1, Mrpl42, Nudt4, Gm48427, Gm33782, ENSMUSG00000079183,
Tmtc2, Gm15663, ENSMUSG00000111968, ENSMUSG00000112246, ENSMUSG00000089934, ENSMUSG00000093030, Tbc1d30, Gm30539, Arhgef25, F420014N23Rik, ENSMUSG00000098057, Prim1, Gls2, Pa2g4, Ikzf4, Gdf11, Rdh5, Or6c3, Sfi1, ENSMUSG00000082658, Pik3ip1, Gm12592, Pla2g3, Gm11951, Pes1,
Gal3st1, ENSMUSG00000084170, Nipsnap1, Ykt6, Gm11991, Gm12022, Actr2, Cep68, Gm12050, Gm20456, Ahsa2, 1700030C12Rik, Gm47279, Pus10, Pex13, Bcl11a, Mir6372, ENSMUSG00000087474, Tlx3, Gm12116, ENSMUSG00000082750, Gm12162, Sft2d1rt, Itk, Gm16170,
ENSMUSG00000092894, Mir6919, Tcf7, Zcchc10, Gm17334, Cdc42se2, Lyrm7, Gemin5, Snap47, Jmjd4, Zfp867, Pemt, Rai1, Llgl1, Mapk7, Prpsap2, ENSMUSG00000081340, Hs3st3b1, C78197, Gm12306, Kdm6bos, Tnfsf13, Slc35g3, Tmem95, Phf23,
Alox12, Camkk1, 4732414G09Rik, P2rx5, Aspa, Ovca2, Serpinf1, Inpp5k, Gm16075, Eral1, Proca1, Ccnq, Myo1d, Rad51d, Rasl10b, Heatr9, Ccl6, Dhrs11, Mir5110, Rnf43, Tspoap1, Gm11505, ENSMUSG00000108634, ENSMUSG00000089485, Hlf,
Tob1, Mrpl27, Tac4, Gm11521, Gm22423, Scrn2, Gm11594, ENSMUSG00000085586, ENSMUSG00000093004, Pcgf2, Fbxo47, Gm11630, Gm11631, Ikzf3, Zpbp2, Med24, Igfbp4, ENSMUSG00000086163, Klhl10, Nt5c3b, Stat5a, Cntnap1, Ccr10, ENSMUSG00000065767, Atxn7l3,
Kif18b, Nsf, ENSMUSG00000082706, Mrc2, Gm11672, Cd79b, ENSMUSG00000083356, Gm11656, Abca8a, Abca5, 4732490B19Rik, Gga3, Mrps7, Mif4gd, Tmem94, Ube2o, Snhg20, ENSMUSG00000088529, Mir6516, Gm16045, C1qtnf1, Gm11766, Reno1, Slc25a10, ENSMUSG00000086929,
Pcyt2, Rab40b, Efr3b, Cenpo, Ptrhd1, Ncoa1, Sf3b6, Sdc1, ENSMUSG00000096940, Mycn, Mir6387, Gm22748, Gm48313, Cpsf3, ENSMUSG00000062352, Gm47713, Cmpk2, Gm47847, Adi1, Gm33308, Ccdc71l, Gm18726, Gm9368, ENSMUSG00000052376, ENSMUSG00000089043,
Snx13, Crppa, Gm47859, Lsmem1, Gm17056, Gm17024, ENSMUSG00000064663, ENSMUSG00000096349, Sec23a, Gm24233, Gm25970, Gm47869, Nin, ENSMUSG00000113278, ENSMUSG00000114028, ENSMUSG00000112096, Rdh12, ENSMUSG00000112545, ENSMUSG00000113052, Isca2, Npc2, Ylpm1, Gm46369, Noxred1, ENSMUSG00000113658,
Eif1ad15, ENSMUSG00000080680, Calm1, Rps6ka5, Rin3, Gm37019, Btbd7, Serpina4-ps1, ENSMUSG00000091573, Serpina3n, Gm2800, Gm47187, Exoc3l4, Gm266, Mir203, Nudt14, ENSMUSG00000097476, 9230104M06Rik, Tex22, Ighv14-2, Gm37838, Ighv9-4, ENSMUSG00000102524, ENSMUSG00000105438, Ighv1-53,
ENSMUSG00000104593, Ighv1-74, ENSMUSG00000091087, ENSMUSG00000096020, ENSMUSG00000113259, Gm47514, Mtr, Arid4b, Gm26645, ENSMUSG00000097806, H3c11, H2bc22, H2ac22, Vmn1r-ps100, C230035I16Rik, Btn1a1, Scgn, Mboat1, 4930519D14Rik, Foxc1, Gm48073, Serpinb9f, ENSMUSG00000088573, Rpp40, Gm48746,
Gm47730, Gm29458, Gm40916, Riok1, ENSMUSG00000103789, Slc35b3, ENSMUSG00000096932, Gm48569, Gm22157, Sirt5, Cd83, ENSMUSG00000113492, Ptpdc1, ENSMUSG00000118398, Gm16578, Faf2, Tspan17, Zfp346, Gm47816, Dok3, Pcbd2, Spock1, Hnrnpa0, 1700066J03Rik, ENSMUSG00000097399,
ENSMUSG00000114452, Fbp2, Ptdss1, Mterf3, Zfp85, Ice1, Cep72, Gm47469, ENSMUSG00000077337, Rfesd, Arsk, Skic3, Nr2f1os, ENSMUSG00000050334, Rps23, Msh3, Dhfr, A630019I02Rik, Wdr41, F2rl1, Gm48133, Btf3, Gm9828, Zfp366, Map1b,
Gm26559, Serf1, ENSMUSG00000097022, Cdk7, Cwc27, Srek1ip1, ENSMUSG00000114422, Gm48457, Gm15326, Slc38a9, 1700084D21Rik, Gm20900, Abhd6, Fhit, Gm48857, ENSMUSG00000114789, Zswim8, Camk2g, Gm30108, Kat6b, Gm47921, Erc2, Actr8, Itih1, Nek4,
Anxa8, Ldb3, Gm49024, Gpr15lg, Gm49101, Gm49364, Gm37257, Gm48912, Cdkn3, ENSMUSG00000115410, Gm15562, Gm49189, ENSMUSG00000021846, Ang2, Arhgef40, Supt16, ENSMUSG00000097533, Or10g1b, Gm30214, Trav10n, Trav12-2, Trav5-2, ENSMUSG00000105090, Trdd2, Traj11,
Gm17606, Cdh24, Dhrs4, Adcy4, Sdr39u1, Cma2, Zmym2, Cryl1, Micu2, ENSMUSG00000097303, Rcbtb1, ENSMUSG00000114948, Kcnrg, ENSMUSG00000084465, Neil2, Pbk, 9930012K11Rik, Reep4, Dmtn, Esd, Lrch1, Cog3, Gm49009, Kbtbd6, Tbc1d4,
Gm49033, Ubac2, C9, Fyb1, Cplane1, Lmbrd2, Skp2, Dnajc21, ENSMUSG00000095678, Gm5468, Ankrd33b, Gm49300, Gm49090, Gm49097, Gm33251, Oxr1, Gm49439, ENSMUSG00000097805, Pkhd1l1, Gm25007, Tbc1d31, ENSMUSG00000097493, Pvt1, ENSMUSG00000098998, St3gal1,
Gm6569, ENSMUSG00000100880, Gm28113, ENSMUSG00000099034, Iqank1, Eppk1, Mir6953, ENSMUSG00000115946, Sharpin, Maf1, Scrt1, Vps28, Arhgap39, Zfp647, Cacng2, ENSMUSG00000092375, Gcat, Pick1, Gm49486, Gtpbp1, ENSMUSG00000116125, Slc25a17, Gm49476, Csdc2, Gm20324,
Serhl, Ttll12, Gm49539, Ttc38, Plxnb2, Cpne8, Kif21a, Abcd2, ENSMUSG00000116190, ENSMUSG00000116237, Ano6, ENSMUSG00000097643, Ccdc184, Ddn, C1ql4, Mcrs1, 1700120C14Rik, Gm25897, ENSMUSG00000037438, Gm49474, Gm49475, Tfcp2, 1110013H19Rik, Slc4a8, Scn8a,
ENSMUSG00000105236, Nckap1l, Mefv, Tnp2, Rmi2, Gm15868, Cebpd, Dnm1l, Spag6l, Lztr1, Ccdc74a, Slc25a1, Parl, Cyp2ab1, Gm20615, Tmem41a, Dnajb11, Tbccd1, ENSMUSG00000101888, Fam43a, Xxylt1, Muc13, Sec22a, Cd86, Gm8425,
Lrrc58, Zbtb20, Gm49734, Sidt1, ENSMUSG00000062284, Cip2a, Bbx, ENSMUSG00000095977, Mir5118, Gm26369, ENSMUSG00000097896, Dcbld2, ENSMUSG00000086827, Ftdc2, Rbm11, Cxadr, Gm25038, Gm49604, Adamts1, Adamts5, Gm46546, ENSMUSG00000116536, Paxbp1, 4931406G06Rik, ENSMUSG00000116834,
ENSMUSG00000097139, 1810053B23Rik, Gm49928, Lca5l, Fam3b, C2cd2, ENSMUSG00000023795, Dynlt1c, Rsph3a, Gm1604a, Gm5491, Pde10a, Gm24794, Gm16574, Afdn, Thbs2, ENSMUSG00000117013, Zfp944, Zfp758, Flywch2, Prss41, Prss27, Gm50070, Rps2, Snora64,
Snora78, ENSMUSG00000090101, Gm50022, Jpt2, Rhot2, Nme4, Gm16580, Lemd2, Gm10505, Bltp3a, Gm49803, Srpk1, Gng5c, Brpf3, Gm49864, Stk38, Gm50016, ENSMUSG00000089622, ENSMUSG00000118295, Ndufv3, ENSMUSG00000093323, Gm50455, ENSMUSG00000097305, Cyp4f16, Myo1f,
Daxx, BC051226, ENSMUSG00000092383, Btnl1, Notch4, Gpsm3, Gm20547, Prrc2a, Gm17705, Gm18733, Gm20442, 2410017I17Rik, H2-T7, ENSMUSG00000092265, Gm20451, Gm20454, H2-M2, ENSMUSG00000106106, Enpp5, Clic5, Ttbk1, Ptk7, Rrp36, Bicral, Mrps10,
Usp49, Treml6, C330011F03Rik, Ubxn6, Kdm4b, Rpl36, Catsperd, Tubb4a, Nudt12, Gm49905, Gm49910, Lpin2, Gm18738, Crim1, Strn, Eif2ak2, Cebpzos, ENSMUSG00000117415, Hnrnpll, Dhx57, Sos1, Srbd1, ENSMUSG00000095035, ENSMUSG00000117486, Kcnk12,
ENSMUSG00000092549, Bambi, Kif5b, ENSMUSG00000117519, Rab18, Wac, Gm15956, Cdh2, Gm15328, Rnf125, Zfp397, Zscan30, Gm5969, Epb41l4aos, Gm23639, Gm10548, Brd8, Kif20a, Sting1, ENSMUSG00000100320, 3222401L13Rik, Pcdhgc4, Fchsd1, Gm15334, ENSMUSG00000085289,
Gm41708, Kctd16, ENSMUSG00000117674, ENSMUSG00000117926, Spink6, ENSMUSG00000118002, Cdo1, Gm22791, Sema6a, Gm37337, Slc12a2, Rbm22, Cd74, ENSMUSG00000097324, Gm50354, Gm50353, ENSMUSG00000118163, Gm50247, Zfp532, Gm37643, Impa2, Prelid3a, Psmg2, Cep76, Cep192,
4930549G23Rik, Me2, Gm20544, Pias2, Atp5f1a, Haus1, Siglec15, Gm18978, Gm50211, Galr1, ENSMUSG00000117888, 4930445N18Rik, Gm50419, Mir6984, Ssh3, Grk2, Top6bl, Dpp3, 4930481A15Rik, Gm25432, Cfl1, Scyl1, Capn1, Tm7sf2, Ehd1,
Gm14963, Plcb3, Tmem179b, Taf6l, Eef1g, Asrgl1, ENSMUSG00000024658, Myrf, Dagla, Syt7, Gm336, Ms4a14, Gm5692, Gm8369, Ms4a6b, Gm26183, Gm25443, Mpeg1, Cntf, ENSMUSG00000053279, Gm52981, Gm50129, Apba1, Ak3, ENSMUSG00000100075,
Gm50425, ENSMUSG00000118374, Papss2, Pank1, Kif20b, ENSMUSG00000089397, Cyp26a1, Gm27042, Lcor, Pgam1, Gm23113, Slc25a28, Scd2, ENSMUSG00000117796, Hif1an, Slf2, Neurl1a, Gm19557, Gm26085, Pdcd4, Acsl5, Nrap, Adrb1, Rab11fip2, ENSMUSG00000091378,
Nanos1, ENSMUSG00000087355, Mcm10, Usp6nl, ENSMUSG00000118578, Atp5f1c, Kin, ENSMUSG00000102329, Gm17490, ENSMUSG00000099246, Rsu1, Gm13270, Gm38273, Gm37437, ENSMUSG00000081619, Carlr, 4921504E06Rik, Gm13347, Gm13339, Gm13340, Il36g, Gm24875, Nsmf, ENSMUSG00000092845, Sapcd2,
Phpt1, Gpsm1, Card9, Adamtsl2, Gm25541, Gm13421, Col5a1, Olfm1, Gbgt1, Dync2i2, Asb6, Fnbp1, Ass1, Pomt1, ENSMUSG00000086216, Dnm1, Bbln, Lcn2, Mir2861, Mir3960, Tor2a, Garnl3, Pbx3, B3galt9, ENSMUSG00000085599,
Hc, Rabgap1, Gm16523, ENSMUSG00000098367, ENSMUSG00000099117, Orc4, Mbd5, Kif5c, Prpf40a, Gm13551, Stk39, Dcaf17, Mettl8, Rapgef4, ENSMUSG00000085439, Chrna1, Mtx2, ENSMUSG00000089015, Zfp385b, Nup35, Gm22652, Zswim2, Tfpi, ENSMUSG00000077382, Cnot12,
Or4c127, ENSMUSG00000085471, Psmc3, Ddb2, Arhgap1, Zfp408, Gm13905, Ldlrad3, Gm13872, Hipk3, Emc4, Dph6, Gm13972, Meis2, Fsip1, Ivd, Spint1, Tyro3, Tmem62, Trp53bp1, Hypk, Gatm, ENSMUSG00000086416, Eid1, Dusp2,
Zc3h6, Gm10762, ENSMUSG00000087528, Nop56, Vps16, Pced1a, Rnf24, ENSMUSG00000082313, Naa20, Zfp442, Snph, Psmf1, Slc52a3, Id1, Foxs1, ENSMUSG00000089898, Ahcy, ENSMUSG00000109877, Pigu, Mir695, Ncoa6, Rbm39, Gm14173, ENSMUSG00000076230, Gm37790,
Sgk2, Gm11462, ENSMUSG00000085618, ENSMUSG00000088926, Rbm38, Atp5f1e, Gm14618, Psma7, Ss18l1, Arfgap1, Zbtb46, Abhd16b, Dnajc5, Zfp512b, ENSMUSG00000103538, Pkia, Gm17806, Fabp9, Gm37389, Lrrcc1, Mtfr1, ENSMUSG00000096211, Gm43671, Gm43672, Ect2,
1700125G22Rik, Fndc3b, Pld1, Mir466q, Prkci, Gm12534, Fgf2, Gm43820, Mfsd8, Gm2011, 6430590A07Rik, Gm29741, Pcdh18, 4930577N17Rik, Gm37203, Gm42898, Supt20, Spart, ENSMUSG00000088570, ENSMUSG00000105226, Gm37330, Rsrc1, Gfm1, ENSMUSG00000103718, Arl14,
Gm37685, Gm10291, Gm26420, Gm42476, Gm37855, Fcrl5, Nes, Mtx1, Lenep, Chrnb2, Npr1, Gm43774, Gm20632, ENSMUSG00000094812, Polr3gl, Pex11b, Gm42957, Nudt17, Rnf115, Polr3c, Cd160, Vtcn1, ENSMUSG00000083546, Gm42679, Nr1h5,
Olfml3, ENSMUSG00000085754, Inka2, Gm43848, Gm43331, ENSMUSG00000074344, Wdr77, Atp5pb, Gm42890, Gstm6, ENSMUSG00000089664, Cfap276, Elapor1, Tmem167b, Wdr47, ENSMUSG00000105729, 4930455H04Rik, Ptbp2, Tlcd4, Slc44a3, A530020G20Rik, Fnbp1l, Gm43005, Ank2, ENSMUSG00000088537,
Bdh2, Gm42822, 1110002E22Rik, Rap1gds1, Gm24457, ENSMUSG00000105279, Gm43447, Selenof, Hs2st1, ENSMUSG00000105619, ENSMUSG00000097183, Miga1, Usp33, Cryz, Tyw3, Lyn, Ints8, Decr1, 1700025O08Rik, Ndufaf4, Slc35a1, Gm12366, Tzmp1, Topors, B4galt1,
Atp8b5, Sit1, Gba2, Rgp1, Or13c7b, Anp32b, ENSMUSG00000087614, Tmem245, Gm26138, Rpsa-ps11, ENSMUSG00000083979, Orm3, Whrn, Tnfsf8, Rasef, Frmd3, Gm11408, ENSMUSG00000083219, Snapc3, Mtap, Gm12610, Gm12608, ENSMUSG00000098669, Dnajc6, Leprot,
Slc35d1, Oma1, Gm26047, ENSMUSG00000106163, Gm53010, Cimap2, Ndc1, Lrp8os3, ENSMUSG00000028612, Czib, Scp2, Zyg11b, ENSMUSG00000083957, Foxd2, Foxd2os, Tal1, ENSMUSG00000028698, Tmem69, Gm25137, Gm26330, Snord55, Dph2, P3h1, Ppih, Scmh1,
Smap2, Mycl, ENSMUSG00000089588, Dnali1, Meaf6, Gm12932, Gm12941, Smim12, Phc2, Nhsl3, Tssk3, Fam229a, Phactr4, Dnajc8, Zdhhc18, Cd52, Pdik1l, Mtfr1l, ENSMUSG00000088614, Sh2d5, Camk2n1, ENSMUSG00000087943, Iffo2, Aldh4a1, ENSMUSG00000086159,
Padi1, Gm29367, ENSMUSG00000081838, Dhrs3, Miip, Fv1, 2510039O18Rik, Exosc10, Masp2, Tardbp, Dffa, Rpsa-ps12, Mir34a, Gm37795, Gm53001, Per3, Thap3, Wrap73, Tprg1l, Ttc34, Tnfrsf14, Gm16008, Cdk6, Fam133b, Pex1,
Rbm48, Cldn12, Steap1, ENSMUSG00000096846, Speer1f, Gm6465, Atg9b, Cdk5, ENSMUSG00000104190, 2900005J15Rik, ENSMUSG00000077832, Hadha, Hadhb, Preb, ENSMUSG00000107015, Gm43811, Prr14l, Ctbp1, Gm43851, Slbp, ENSMUSG00000106834, Gm43457, Sh3tc1, Tmem128, ENSMUSG00000105519,
Gm43092, Pi4k2b, ENSMUSG00000077696, Stim2, Pgm2, ENSMUSG00000093070, 9130230L23Rik, ENSMUSG00000084108, C78283, Gm18345, Tmem165, Clock, Gm7467, Csn3, Rufy3, Gm43086, Mthfd2l, Gm43145, ENSMUSG00000045238, Enoph1, Gm15777, Hsd17b13, Scpppq1, Gm26519, Cdc7,
Pus1, Ttc28, 2900026A02Rik, Ung, Kctd10, Ube3b, Oasl1, Gm13822, Cabp1, Gm43275, Plbd2, Ddx54, Rita1, Rph3a, Gm15546, Hvcn1, Gm15842, Anapc7, Anapc5, Morn3, Rhof, Setd1b, Il31, Sbno1, ENSMUSG00000099144,
Rilpl1, Gm43034, Dhx37, Nipsnap2, Tpst1, Mir3965, Gm42885, Mir7228, Rfc2, Bcl7b, Por, Cux1, 4933404O12Rik, Gm43012, Sp110-ps2, Nyap1, Zfp113, ENSMUSG00000098690, Mad1l1, Rnf216, Gm43397, Aimp2, ENSMUSG00000079109, Gm43563, ENSMUSG00000105542,
Rnf6, 4930573C15Rik, 4930505K14Rik, Gm15406, Gm15411, ENSMUSG00000107271, Gm20488, B3glct, Gm43598, Tac1, Mios, Wasl, Smo, Klhdc10, ENSMUSG00000086542, Gm14532, Plxna4os1, ENSMUSG00000106873, Gm7492, Dennd2a, Clec5a, Trbv18, Trbj2-7, Gm44470, Zfp786,
Zfp956, ENSMUSG00000108117, Gimap9, Gimap1, Gm28053, Gimap5, ENSMUSG00000107574, Gsdme, Gm6559, Hoxa11, ENSMUSG00000098435, ENSMUSG00000098683, ENSMUSG00000098717, ENSMUSG00000098969, ENSMUSG00000098538, Ggct, Avl9, Vmn1r4, ENSMUSG00000108100, 2610300M13Rik, Gm25260, Gm42889, Tacstd2, Igkv11-114, Gm25436,
ENSMUSG00000076530, Igkv10-96, Gm44174, Kcmf1, Pcgf1, Bola3, Gm33024, Gm44127, Exoc6b, Spr-ps1, Rab11fip5, Gmcl1, Gm44036, Gm44417, Gata2, Eefsec, ENSMUSG00000107561, Vmn1r-ps26, Vmn1r49, Klf15, Aldh1l1, ENSMUSG00000107397, Rbsn, Gm20705, Gm44104,
Thumpd3, Gm43868, Ogg1, Gm15492, Brk1, Ghrl, Gm44033, Efcab12, Gm43866, Ninj2, Gm44124, Apobec1, Clec4n, 1700027F06Rik, Gm20531, Tnfrsf1a, 9330179D12Rik, Gm43635, Clec2g, Gm44000, Klra17, Ybx3, Lockd, Pik3c2g, St8sia1,
4930579D09Rik, Ndufa3, Zfp784, Gm45841, Gm36371, Gm45562, ENSMUSG00000109594, Zfp110, Dmwd, Fbxo46, Gipr, Klc3, Exoc3l2, Bcam, Gm26600, ENSMUSG00000108360, B3gnt8, Rab4b, Ltbp4, Zfp780b, Gm44702, Gm44699, Zfp82, Arhgap33, ENSMUSG00000104113,
ENSMUSG00000086184, Gm45096, ENSMUSG00000093153, Pdcd5, Nkg7, Siglece, Klk10, Klk1b1, Gm15545, Bcat2, Izumo1, Lmtk3, Kdelr1, Gm45041, Gm7336, Gm6226, Gm44794, Gm44755, Igf1r, Gm44645, Gm45004, Slco3a1, Mrps11, Mrpl46, Det1,
ENSMUSG00000108791, Aen, ENSMUSG00000108616, Gm44974, Sema4b, Hddc3, Man2a2, Nmb, Gm44967, Platr32, ENSMUSG00000030636, Ctxnd1, Eed, E230029C05Rik, Tenm4, Serpinh1, Snord15b, ENSMUSG00000053360, Chrdl2, Gm45209, Mir3102, Gm45548, Trim21, Trim5, Smpd1,
Rrp8, Ilk, Stk33, 1700095J03Rik, Gm45515, Adm, Gm21123, Parva, Bmal1, Far1, Pde3b, 4933406I18Rik, Gm45017, Sox6, Gm45153, Plk1, ENSMUSG00000086942, Il21r, Coro1a, Pagr1a, Pagr1b, Maz, AI467606, Spn, Prr14,
Srcap, Ctf1, Prss53, Gm22809, Htra1, Lhpp, Fank1, Dock1, Gm45339, Mki67, Spef1l, ENSMUSG00000110092, Sirt3, Psmd13, Tspan32, Cd81, R74862, Mrgpre, Gm44999, Mcemp1, Trappc5, Gm45231, Evi5l, Efnb2, ENSMUSG00000040467,
Gm44784, ENSMUSG00000109995, Gm45680, Rasa3, Coprs, Fbxo25, BB014433, 6820431F20Rik, Atp7b, Alg11, Vps36, Gm15346, Kat6a, Tacc1, Fgfr1, ENSMUSG00000109603, Brf2, Purg, Dctn6, Gm45566, Cldn23, Gm37972, Gm45479, Gm45481, E030037K01Rik,
ENSMUSG00000100706, Spata4, ENSMUSG00000089708, Nat2, Gm10033, Comp, Rex1bd, Ssbp4, Pgpep1, Pde4c, Mir7240, Bst2, Pgls, Unc13a, Fam32a, Klf2, ENSMUSG00000094041, Lsm6, Zfp827, Otud4, Gm9725, Il15, Or10k2, Syce2, ENSMUSG00000092826,
ENSMUSG00000110386, 4921524J17Rik, Gm27168, Gm28516, Lpcat2, Dok4, Ndrg4, Cmtm2a, Dync1li2, ENSMUSG00000110630, Ciao2b, Cbfb, Plekhg4, Nutf2, ENSMUSG00000110586, Mir7074, Dpep2nb, ENSMUSG00000060019, Utp4, Chtf8, Derpc, Cog8, Nip7, Nfat5, Gm22827,
Pkd1l2, Mlycd, Clmb, Irf8, Gm28324, Gm37609, ENSMUSG00000110631, Mir7237, Spg7, Spire2, Gm45865, 2310022B05Rik, Sipa1l2, Gm45805, Gm31718, Alkbh8, Cwf19l2, Jrkl, Gm25791, Gm24455, Gm24299, ENSMUSG00000106649, Pin1, Gm24067, Plppr2,
Zfp653, Gm16845, Gm49318, Ecsit, Cnn1, Pigyl, Anln, Rp9, Igsf9b, Arhgap32, Kcnj1, Gm31871, ENSMUSG00000103259, Ddx25, Pus3, Gm47633, Tbrg1, Or8b55, Gm48710, ENSMUSG00000060380, Cxcr5, Tmem25, Gm48702, Cadm1, Gm47198,
Plet1, Gm48292, Dnaja4, Skic8, Hykk, Ube2q2, Pstpip1, Ptpn9, Cyp1a1, Islr2, Tbc1d21, 1700072B07Rik, Nptn, Bbs4, Gm33180, Larp6, Uaca, Dennd4a, Hacd3, Clpx, Trip4, Gm15563, Vps13c, Gm24615, Gm37660,
ENSMUSG00000096559, Tmod3, ENSMUSG00000098888, Lrrc1, ENSMUSG00000099094, Gm10635, Irak1bp1, Gm28552, Sh3bgrl2, Ttk, Rwdd2a, Pgm3, Me1, A330041J22Rik, Mthfs, Tbc1d2b, Gm50488, Lrrc78, Spsb4, Rbp2, Gm28087, Armc8, Dbr1, Nck1, Acy1,
Gm37612, Tmem115, Tusc2, Hyal2, ENSMUSG00000088955, Cdhr4, Gm20662, Nckipsd, Col7a1, Mir6236, Kif9, Klhl18, Gm42470, Cripto, Gm10030, ENSMUSG00000089718, Trim71, ENSMUSG00000111398, Zcwpw2, Azi2, Exog, 4930516B21Rik, Eif1b, Gm39460, Ccdc13,
Gm47113, Gm47137, Gm17020, Mir500, Bcor, AA414768, Gpr34, ENSMUSG00000082855, Usp11, Lonrf3, Mcts1, ENSMUSG00000086704, Cetn2, Nsdhl, Mecp2, Flna, Tafazzin, Dnase1l1, Zc4h2, Nono, Gm6184, Pin4, ENSMUSG00000084142, Rps12-ps1, Zdhhc15,
Atp7a, ENSMUSG00000082939, Gm14882, Tceal1, Fam120c, A230072E10Rik, ENSMUSG00000083379, Rps6ka3, Phka2, Cdkl5, Piga, Ofd1, Trappc2, Mid1, Gm21064, Gm37329, Gm38372, Gm23274, Cops5, Cspp1, Prex2, ENSMUSG00000097628, ENSMUSG00000054493, Gm29649, Gm45784,
Gm28756, Mcm3, Efhc1, Gsta3, Rims1, ENSMUSG00000102766, Mir30a, Gm19028, Phf3, Bag2, ENSMUSG00000100280, Hs6st1, Fer1l5, Ankrd23, Zap70, Gm18828, Tmem131, ENSMUSG00000089767, Rev1, Lonrf2, Chst10, Rnf149, Slc9a2, Uxs1, Col5a2,
Gm28906, Slc40a1, Gm37393, Cavin2, Gm28323, Gm18800, Dnah7a, Pgap1, 4930444A19Rik, Boll, Spats2l, Aox3, Gm24548, Flacc1, Gm28411, ENSMUSG00000082160, ENSMUSG00000102549, Gm24942, Platr12, Cmklr2, Mettl21a, Gm28982, Gm24788, Gm28925, Gm24729,
Ikzf2, Plcd4, ENSMUSG00000099204, Gm28294, Gm15181, Slc4a3, Epha4, Gm28386, Farsb, Gm19027, Mrpl44, Serpine2, 2310015K22Rik, Irs1, ENSMUSG00000100432, Sp100, Gm17017, Htr2b, Cops7b, Nppc, Gm29097, Gm38365, Gm29336, Agap1, Ramp1,
Erfe, Asb1, Sned1, Bok, Thap4, Atg4b, Tnfrsf11a, Zcchc2, Gm7160, Serpinb5, Gm24553, Tsn, Gm26080, Gm28466, Gm27184, Tmem185b, Gm17973, Cfap221, 3110009E18Rik, En1, Mgat5, Ccnt2, 2900009J06Rik, Rab3gap1, Rpl28-ps1,
Mcm6, Gm29598, Gm25549, Dyrk3, Srgap2, Fam72a, Rab7b, Gm37676, Cdk18, Gm29629, ENSMUSG00000101549, Klhdc8a, Plekha6, Atp2b4, Optc, Adora1, ENSMUSG00000097988, Tnni1, Mroh3, Gm26781, Gm37799, Zfp281, Platr23, ENSMUSG00000104291, ENSMUSG00000085361,
Gm25663, Rbm3-ps, Gm28960, Gm37669, Rgs8, Glul, Teddm2, Mir8114, Gm9530, Mr1, ENSMUSG00000102964, ENSMUSG00000087093, 4930562F07Rik, Gm37212, Gm37653, Fasl, Dnm3, ENSMUSG00000066752, Xcl1, 1700029M03Rik, Gm37559, Tada1, ENSMUSG00000103400, Mir6347, Rgs4,
Gm7299, Gm26110, Fcgr3, Vangl2, Igsf9, Vsig8, Apcs, Ifi202b, Or6k14, Or6k6, Gm38104, ENSMUSG00000103367, Gm37519, Gm37306, Adss2, ENSMUSG00000104126, Kif26b, ENSMUSG00000096474, ENSMUSG00000103636, ENSMUSG00000085563, Gm37406, Gm37177, Degs1, Gm37986, 4930488B22Rik,
Gm37662, Gm38268, Gm37272, Tgfb2, Gm29491, Kcnk2, ENSMUSG00000104507, Cenpf, Ptpn14, Gm37095, Batf3, Gm37688, Gm37432, Ints7, Dtl, Nek2, Gm38037, Mir3473c, Gm10516, Gm37055, Irf6, Traf3ip3, Lamb3, Gm37942, Gm37334,
Ppp1r14c, Syne1, Lrp11, Mir5104, Gm48728, Gm6150, ENSMUSG00000101621, Gm31904, Rpl17-ps11, Gm48697, B230208H11Rik, Phactr2, Adat2, Pex3, Gm48845, Gm24343, Gm48844, Gje1, Gm46188, Gm40604, Gm20125, Gm47769, Gm18942, Slc35d3, Pex7,
Map7, ENSMUSG00000111227, ENSMUSG00000090535, Slc2a12, Slc18b1, Gm40614, ENSMUSG00000081259, Ccn2, ENSMUSG00000087400, ENSMUSG00000112597, ENSMUSG00000098898, ENSMUSG00000111950, Gm18507, Gm48233, ENSMUSG00000110744, Gm47445, Gm26564, Hdac2, Mfsd4b2, ENSMUSG00000038491, Zbtb24, 5730435O14Rik, ENSMUSG00000081873, Gm47927, ENSMUSG00000111377,
ENSMUSG00000075162, Gm47389, Nus1, Gm47641, ENSMUSG00000112327, Ddit4, Cdh23, Pldi, Macroh2a2, Tspan15, Gm26479, ENSMUSG00000048185, Gm49454, Tmem26, ENSMUSG00000112333, ENSMUSG00000112566, Specc1l, Ggt5, ENSMUSG00000055872, Cabin1, Derl3, Chchd10, Gm867, Slc5a4a, Pofut2,
Gm10941, Krtap10-28, ENSMUSG00000112641, ENSMUSG00000064317, ENSMUSG00000112224, Shc2, Gm47163, Madcam1, ENSMUSG00000111897, Stk11, Pwwp3a, Gamt, Gm15122, Rps15, Gm15124, Gm15123, Tcf3, Rexo1, Sppl2b, Tmprss9, Slc39a3, ENSMUSG00000085779, Atcay, Ncln, ENSMUSG00000076228,
Gna15, Gna11, Tle5, Ankrd24, Gm10778, Eid3, 1500009L16Rik, ENSMUSG00000111487, Platr7, Rfx4, ENSMUSG00000112479, Ascl4, Syn3, Gm30073, ENSMUSG00000112222, Washc3, Chpt1, Mybpc1, Spic, Nr1h4, Gm4800, Cfap54, Elk3, 4933408J17Rik, Ntn4,
Gm18391, Gm16155, ENSMUSG00000089146, Gm48867, Gm29684, Gm48880, Gm47667, Gm47724, ENSMUSG00000117008, Gm48505, Mir3966, Dcn, Gm8633, Poc1b, Galnt4, Gm48768, ENSMUSG00000111923, Mgat4c, Gm47033, Slc6a15, Acss3, Gm29685, Ppp1r12a, E2f7, Zdhhc17,
Gm48047, ENSMUSG00000112722, Kcnmb4, Kcnmb4os2, Slc35e3, 9230105E05Rik, ENSMUSG00000111926, Mirlet7i, ENSMUSG00000112237, Gm47839, Gm47972, Pip4k2c, Gm16229, Nabp2, ENSMUSG00000118400, Gm31793, Gm12735, Eif4enif1, 4921536K21Rik, Mtfp1, Sf3a1, Ccdc157, Castor1, Gm11032, Thoc5,
Rasl10a, Aebp1, Nudcd3, A730071L15Rik, Myo1g, Gm12034, Gm22807, ENSMUSG00000082157, Vps54, Otx1, Sanbr, ENSMUSG00000085167, ENSMUSG00000065889, Cfap36, Ccdc88a, Gm12107, Nprl3, Ubtd2, Mir103-1, Pttg1, Adra1b, ENSMUSG00000076031, ENSMUSG00000081251, Thg1l, Garin3,
Timd2, Gm5431, Gm12187, ENSMUSG00000082116, Cnot6, Mapk9, Ltc4s, Grm6, Gm12207, ENSMUSG00000085718, Septin8, Kif3a, A430108G06Rik, Rad50, ENSMUSG00000036045, Gm2a, ENSMUSG00000081107, Mfap3, Fam114a2, Galnt10, Sap30l, 2010001A14Rik, Gm12246, Gm12250, Lypd8,
Gm12258, Mir6921, ENSMUSG00000098349, Mir5100, ENSMUSG00000085762, Zfp286, Myh1, ENSMUSG00000085479, Stx8, Cfap52, Gm12303, Gm12304, Arhgef15, Rangrf, Kcnab3os, Sat2, Mir1934, Slc2a4, Cldn7, Slc16a11, Mir6925, ENSMUSG00000082983, Rabep1, Derl2, Mis12,
Nlrp1c-ps, Txndc17, 4933427D14Rik, Gm57849, ENSMUSG00000084599, Ggt6, Spns2, ENSMUSG00000105756, Trpv3, Gm24211, Mir6926, Tsr1, Gm22733, Rtn4rl1, Wdr81, ENSMUSG00000085088, Ywhae, Tlcd3a, Nxn, Gm22772, Abhd15, Nufip2, Dhrs13, Dhrs13os, Flot2,
Traf4, ENSMUSG00000064540, ENSMUSG00000065676, Snord4a, Slc13a2, Sarm1, Tmem97, Lgals9, ENSMUSG00000081000, Adap2, Lig3, Unc45bos, Slfn9, ENSMUSG00000111713, ENSMUSG00000081449, Wfdc21, Heatr6, Ddx52, 4930502E09Rik, Ca4, Brip1, ENSMUSG00000088091, Ypel2, Gm22387, ENSMUSG00000088184,
Supt4a, ENSMUSG00000084796, 4930556N13Rik, Coil, Nme2, Chad, Acsf2, Xylt2, Gm11542, Dlx4os, Fam117a, Nxph3, B4galnt2, Hoxb13, ENSMUSG00000078706, Hoxb6, Hoxb5, Hoxb3os, Copz2, Mir152, Npepps, Epop, Mllt6, Med1, Pgap3,
Erbb2, Gm25106, Thra, Gjd3, Top2a, Ccr7, Krtap3-2, Gm52966, Krt16, ENSMUSG00000091478, Fkbp10, P3h4, Klhl11, Cnp, Hspb9, Psmc3ip, Gm11615, Aoc3, Aarsd1, ENSMUSG00000065820, Etv4, ENSMUSG00000085594, Mpp2, G6pc3, Rundc3a,
Gm11627, Fam187a, Mir6931, Hexim2, ENSMUSG00000085733, Itgb3, Gm11622, ENSMUSG00000099681, LOC115487808, Tcam1, Smurf2, ENSMUSG00000099125, Gm11707, 1810010H24Rik, Pitpnc1, C330019F10Rik, Prkca, Cep112, ENSMUSG00000099630, Gm11697, Gm11674, ENSMUSG00000020624, ENSMUSG00000087259, Cpsf4l, Gm11736
